Organism: Mus musculus
Source: Gene Ontology annotations
Aspect: biological process
Evidence codes: IDA direct assay; IMP mutant phenotype; ISO sequence orthology

Genes annotated directly (4):
- Il6 (interleukin 6): involved in, IDA PMID:22037645; ISO
- Kcnk16 (potassium channel, subfamily K, member 16): involved in, IMP PMID:29402588
- Pask (PAS domain containing serine/threonine kinase): involved in, IMP PMID:21181396
- Syt7 (synaptotagmin VII): involved in, IMP PMID:19171650

Further genes annotated to more specific terms (8):
- Aimp1 (aminoacyl tRNA synthetase complex-interacting multifunctional protein 1)
- Cartpt (CART prepropeptide)
- Crh (corticotropin releasing hormone)
- Ffar4 (free fatty acid receptor 4)
- Irs1 (insulin receptor substrate 1)
- Lep (leptin)
- Nucb2 (nucleobindin 2)
- Srrm3 (serine/arginine repetitive matrix 3)

GO term: regulation of glucagon secretion
Any process that modulates the frequency, rate or extent of the regulated release of glucagon.
Identifier: GO:0070092
Parent terms: is a regulation of peptide hormone secretion
Regulates: regulates glucagon secretion
Child terms with annotated genes: negative regulation of glucagon secretion (5); positive regulation of glucagon secretion (3)
